Mycobacterium tuberculosis H37Rv: curated Gene Ontology annotations (part 10 of 12)
Source: UniProt-GOA
Evidence codes: EXP inferred from experiment; HDA high-throughput direct assay; HEP high-throughput expression pattern; IC inferred by curator; IDA direct assay; IEP expression pattern; IGC genomic context; IGI genetic interaction; IMP mutant phenotype; IPI physical interaction; ISS sequence or structural similarity; NAS non-traceable author statement; TAS traceable author statement

chorismate metabolic process (biological process, GO:0046417)
- Rv2949c: involved in, IMP PMID:16210318
- Rv0948c: involved in, IDA PMID:18727669
- Rv1885c: involved in, IDA PMID:17965159; involved in, IDA PMID:15654876

cobalamin biosynthetic process (biological process, GO:0009236)
- Rv2228c: involved in, IDA PMID:20363939

coenzyme A biosynthetic process (biological process, GO:0015937)
- coaD: involved in, IDA PMID:15322293
- coaBC: involved in, IDA PMID:17679145
- coaE: involved in, IDA PMID:19876400
- coaA: involved in, IDA PMID:17679145; involved in, IDA PMID:20576686

coenzyme A metabolic process (biological process, GO:0015936)
- glcB: involved in, IDA PMID:21728344

coenzyme gamma-F420-2 biosynthetic process (biological process, GO:2001121)
- fbiB (Bifunctional F420 biosynthesis protein FbiB): involved in, IMP PMID:16387854
- fbiA (Phosphoenolpyruvate transferase): involved in, IMP PMID:16387854
- fbiC (FO synthase): involved in, IMP PMID:16387854

cyclic nucleotide biosynthetic process (biological process, GO:0009190)
- Rv1354c: involved in, IDA PMID:21151497

cyclic nucleotide catabolic process (biological process, GO:0009214)
- Rv1357c: involved in, IDA PMID:21151497
- Rv1354c: involved in, IDA PMID:21151497

cytokinin biosynthetic process (biological process, GO:0009691)
- log: involved in, IDA PMID:25728768

dATP catabolic process (biological process, GO:0046061)
- mazG: involved in, IDA PMID:20529853

dGTP catabolic process (biological process, GO:0006203)
- mazG: involved in, IDA PMID:20529853

dTDP-rhamnose biosynthetic process (biological process, GO:0019305)
- rmlB: involved in, IDA PMID:11302803; involved in, IDA PMID:19969466
- rmlA: involved in, IMP PMID:9084178
- rmlC: involved in, IDA PMID:10217500; involved in, IDA PMID:19969466
- rmlD: involved in, IDA PMID:10521660; involved in, IDA PMID:19969466

dTMP biosynthetic process (biological process, GO:0006231)
- thyA: involved in, IDA PMID:18493582

dTTP catabolic process (biological process, GO:0046076)
- mazG: involved in, IDA PMID:20529853

dTTP metabolic process (biological process, GO:0046075)
- rmlA: involved in, IDA PMID:9084178

dUMP catabolic process (biological process, GO:0046079)
- thyA: involved in, IDA PMID:18493582

dUTP catabolic process (biological process, GO:0046081)
- mazG: involved in, IDA PMID:20529853

dUTP metabolic process (biological process, GO:0046080)
- dut: involved in, IDA PMID:15276840

defense response to bacterium (biological process, GO:0042742)
- lpqH: involved in, IDA in interaction with taxon 1773 PMID:11222859

deoxyguanosine catabolic process (biological process, GO:0006161)
- punA: involved in, IDA PMID:19416718; involved in, IDA PMID:20570524

deoxyribonucleotide biosynthetic process (biological process, GO:0009263)
- nrdE: involved in, IDA PMID:7961427
- nrdF2: involved in, IMP PMID:19028890

dephosphorylation (biological process, GO:0016311)
- otsB: involved in, IMP PMID:15703182
- gpgP: involved in, IDA PMID:22355692
- serB2: involved in, IDA PMID:25037224; involved in, IDA PMID:25521849

detection of hypoxia (biological process, GO:0070483)
- devS: involved in, IDA PMID:17600145
- dosT: involved in, IDA PMID:17609369; involved in, IDA PMID:17600145

detection of redox state (biological process, GO:0051776)
- devS: involved in, IDA PMID:17609369

detoxification (biological process, GO:0098754)
- mazE7: involved in, IMP PMID:19016878
- tpx: involved in, IDA PMID:19340292
- mazE6: involved in, IMP PMID:19016878
- mazE3: involved in, IMP PMID:19016878
- higB1: involved in, IMP PMID:19016878
- parD2: involved in, IMP PMID:19016878
- mazE9: involved in, IMP PMID:19016878
- vapB4: involved in, IMP PMID:19016878
- sodB: involved in, IMP PMID:11751190
- parD1: involved in, IMP PMID:19016878
- vapB20: involved in, IMP PMID:19016878
- vapB11: involved in, IMP PMID:19016878

detoxification of copper ion (biological process, GO:0010273)
- ctpV: involved in, IDA PMID:20624225

detoxification of nitrogen compound (biological process, GO:0051410)
- glbO: NOT involved in, IDA PMID:12741834
- glbN: involved in, IDA PMID:11959913; involved in, IMP PMID:12207698

diadenosine tetraphosphate biosynthetic process (biological process, GO:0015966)
- glyQS: involved in, IDA PMID:19710017

diadenosine tetraphosphate catabolic process (biological process, GO:0015967)
- Rv2613c: involved in, IDA PMID:19778616

diterpenoid biosynthetic process (biological process, GO:0016102)
- Rv3378c: involved in, IDA PMID:19583202

dormancy entry of symbiont in host (biological process, GO:0085014)
- mce1A: involved in, IMP PMID:14663145
- Rv2623: involved in, IDA PMID:19478878

dormancy exit of symbiont in host (biological process, GO:0085016)
- rpfB: involved in, IMP PMID:16622237
- clgR: involved in, IDA PMID:20661284
- TB8.4: involved in, IDA PMID:11394916
- rpfD: involved in, IDA PMID:17576074

dormancy process (biological process, GO:0022611)
- devR: involved in, IDA PMID:20023019
- devS: involved in, IEP PMID:12953092
- phoU2: involved in, IDA PMID:20360062

double-strand break repair (biological process, GO:0006302)
- ligD: involved in, IDA PMID:24239356; involved in, IDA PMID:21255731
- uvrD1: involved in, IMP PMID:17376770

double-strand break repair via homologous recombination (biological process, GO:0000724)
- ruvA: involved in, IDA PMID:19072585

double-strand break repair via nonhomologous end joining (biological process, GO:0006303)
- ligD: involved in, IDA PMID:15499016; involved in, IDA PMID:17947582; involved in, IDA PMID:17174332
- mku: involved in, IDA PMID:15499016

effector-mediated defense to host-produced reactive oxygen species (biological process, GO:0033661)
- eis: involved in, IDA PMID:21187903

electron transport chain (biological process, GO:0022900)
- Rv3230c: involved in, IDA PMID:17087501

entry of bacterium into host cell (biological process, GO:0035635)
- glmU: involved in, IMP (occurs in neutrophil) PMID:26829648
- ahcY: involved in, IMP (occurs in neutrophil) PMID:26829648
- atsG: involved in, IMP (occurs in neutrophil) PMID:26829648

epoxide metabolic process (biological process, GO:0097176)
- ephG: involved in, IDA PMID:16051262

ergothioneine biosynthetic process (biological process, GO:0052699)
- egtC: involved in, ISS
- egtD: involved in, ISS
- egtE (Hercynylcysteine sulfoxide lyase): involved in, ISS
- egtB: involved in, ISS

error-prone translesion synthesis (biological process, GO:0042276)
- dnaE2: involved in, IDA PMID:20615954

fatty acid beta-oxidation (biological process, GO:0006635)
- fadB2: involved in, IDA PMID:20378648

fatty acid beta-oxidation using acyl-CoA dehydrogenase (biological process, GO:0033539)
- fadE28: involved in, IDA PMID:23560677; involved in, IDA PMID:26161441
- fadE29: involved in, IDA PMID:23560677; involved in, IDA PMID:26161441

fatty acid biosynthetic process (biological process, GO:0006633)
- htdX: involved in, IMP PMID:19136596
- pks2: involved in, IDA PMID:11278910
- ppsE: involved in, IDA PMID:15749014
- fadD26: involved in, IDA PMID:15749014
- fabD: involved in, IDA PMID:17604051; involved in, IMP PMID:11373295
- ppsD: involved in, IDA PMID:15749014
- fcoT: involved in, IMP PMID:18375556
- htdZ: involved in, IMP PMID:18375556
- ppsC: involved in, IDA PMID:15749014
- ppsB: involved in, IDA PMID:15749014
- fabH: involved in, IDA PMID:11278743; involved in, IDA PMID:18220983
- ppsA: involved in, IDA PMID:15749014

fatty acid catabolic process (biological process, GO:0009062)
- lipV: involved in, IDA PMID:24234750

fatty acid elongation (biological process, GO:0030497)
- inhA: involved in, IMP PMID:18552191
- kasA: involved in, IDA PMID:12464486
- Rv0637: involved in, IDA PMID:17804795
- fadB2: involved in, IDA PMID:20378648
- kasB: involved in, IDA PMID:12464486
- fabH: involved in, IDA PMID:10840036

fatty acid elongation, saturated fatty acid (biological process, GO:0019367)
- kasA: involved in, IDA PMID:12023885
- accD6: involved in, IDA PMID:19423629

fatty acid metabolic process (biological process, GO:0006631)
- htdX: involved in, IDA PMID:20511508

fatty acid omega-oxidation (biological process, GO:0010430)
- cyp124: involved in, IDA PMID:19933331

ferredoxin metabolic process (biological process, GO:0006124)
- Rv0688: involved in, IDA PMID:15863094

galactolipid biosynthetic process (biological process, GO:0019375)
- Rv3631 (Glycosyltransferase 2-like domain-containing protein): involved in, IDA PMID:21030587

geranyl diphosphate biosynthetic process (biological process, GO:0033384)
- Rv3398c: involved in, IDA PMID:15060088

geranylgeranyl diphosphate biosynthetic process (biological process, GO:0033386)
- Rv3398c: involved in, IDA PMID:15060088

geranylgeranyl diphosphate metabolic process (biological process, GO:0033385)
- Rv3377c: involved in, IDA PMID:19574210

glucan biosynthetic process (biological process, GO:0009250)
- glgC (Glucose-1-phosphate adenylyltransferase): involved in, IMP PMID:18808383
- glgB: involved in, IMP PMID:18808383
- glgM (Alpha-maltose-1-phosphate synthase): involved in, IMP PMID:18808383

gluconeogenesis (biological process, GO:0006094)
- tpiA: involved in, IDA PMID:16978361
- glpX: involved in, IMP PMID:15470127

glucose metabolic process (biological process, GO:0006006)
- rmlA: involved in, IDA PMID:9084178

glycerol metabolic process (biological process, GO:0006071)
- glpK: involved in, ISS

glycerol transmembrane transport (biological process, GO:0015793)
- PPE51: involved in, IMP PMID:32139546

glycerolipid biosynthetic process (biological process, GO:0045017)
- tgs2: involved in, IDA PMID:15262939
- tgs4: involved in, IDA PMID:15262939
- Rv3480c: involved in, IDA PMID:15262939
- tgs1: involved in, IDA PMID:15262939
- tgs3: involved in, IDA PMID:15262939
- Rv2285: involved in, IDA PMID:15262939
- Rv1760: involved in, IDA PMID:15262939

glycerolipid catabolic process (biological process, GO:0046503)
- lipL: involved in, IDA PMID:16354661
- lipG: involved in, IDA PMID:16354661
- Rv0183: involved in, IDA PMID:17784850
- lipC: involved in, IDA PMID:16354661

glycerophospholipid biosynthetic process (biological process, GO:0046474)
- pgsA1: involved in, IMP PMID:10889206
- pgsA3: involved in, IMP PMID:10889206

glycerophospholipid catabolic process (biological process, GO:0046475)
- Rv1692: involved in, IMP PMID:23801751

glycine betaine transport (biological process, GO:0031460)
- proV (ABC-type quaternary amine transporter): involved in, IMP PMID:18390665
- proZ (ABC transmembrane type-1 domain-containing protein): involved in, IMP PMID:18390665
- proX: involved in, IMP PMID:18390665
- proW (ABC transmembrane type-1 domain-containing protein): involved in, IMP PMID:18390665

glycine metabolic process (biological process, GO:0006544)
- glyA2: involved in, IDA PMID:12913008
- glyA1: involved in, IDA PMID:12913008

glycogen biosynthetic process (biological process, GO:0005978)
- glgB: involved in, IMP PMID:18808383
- Rv3032 (Glycogen synthase): involved in, IMP PMID:17640872
- treS: involved in, IMP PMID:18505459

glycogen metabolic process (biological process, GO:0005977)
- treS: involved in, ISS

glycolipid biosynthetic process (biological process, GO:0009247)
- mptA: involved in, IMP PMID:17714444
- pks15 (Putative inactive phenolphthiocerol synthesis polyketide synthase type I Pks15): involved in, IMP PMID:12138124
- papA3: involved in, IDA PMID:19276083
- dagK: involved in, IDA PMID:16689792
- embC: involved in, IMP PMID:18424526
- pimE: involved in, IMP PMID:18344361; involved in, IDA PMID:16803893
- patA: involved in, IGI with UniProtKB:A0QWG5 PMID:12851411
- Rv3779: involved in, IDA PMID:19717608
- lpqW: involved in, IMP PMID:16455649; involved in, IMP PMID:18344361
- mgtA: involved in, IDA PMID:19395496
- pimB: involved in, IMP PMID:17179146; involved in, IMP PMID:18178556; involved in, IDA PMID:19395496
- ppm1: involved in, IDA PMID:11931640
- Rv2957: involved in, IMP PMID:15292272
- phoP: involved in, IMP PMID:12368436; involved in, IMP PMID:16326699
- pmmA: involved in, IMP PMID:16238626
- Rv2958c: involved in, IMP PMID:15292272
- fbpC: involved in, IDA PMID:9162010
- Rv2953: involved in, IMP PMID:17468241
- Rv2181: involved in, IMP PMID:16945913
- fadD22: involved in, IMP PMID:18158259
- Rv2962c: involved in, IMP PMID:15292272
- Rv3806c: involved in, IMP PMID:15878857
- Rv1506c (Putative methyltransferase Rv1506c): involved in, IDA PMID:20844580
- pimA: involved in, IDA PMID:15939292

glycolipid catabolic process (biological process, GO:0019377)
- Rv0648: involved in, IDA PMID:11162181

glycolytic process (biological process, GO:0006096)
- fba: involved in, IDA PMID:15294302
- PE_PGRS11: involved in, IDA PMID:20558725
- tpiA: involved in, IDA PMID:16978361
- pgi: involved in, IDA PMID:16212940; involved in, IDA PMID:17126561

glyoxylate cycle (biological process, GO:0006097)
- icl: involved in, IDA PMID:10572116
- icd-2: involved in, IDA PMID:16194279
- aceAa: involved in, IDA PMID:10572116
- icd-1: involved in, IDA PMID:16194279

halogenated hydrocarbon catabolic process (biological process, GO:0042206)
- dhaA: involved in, IDA PMID:12676719

heme biosynthetic process (biological process, GO:0006783)
- cpfC: involved in, IMP PMID:15850757

heme catabolic process (biological process, GO:0042167)
- mhuD: involved in, IDA PMID:19917297

hemolysis in another organism (biological process, GO:0044179)
- spmT: involved in, IMP PMID:26036301

heterophilic cell-cell adhesion (biological process, GO:0007157)
- hbhA: involved in, IDA PMID:9064359
- mce1A: involved in, IMP PMID:12438361

hydrogen peroxide catabolic process (biological process, GO:0042744)
- katG: involved in, IDA PMID:9395452; involved in, IDA PMID:11795785

hydrogen sulfide biosynthetic process (biological process, GO:0070814)
- cds1: involved in, IDA PMID:34439535

inositol biosynthetic process (biological process, GO:0006021)
- ino1: involved in, IMP PMID:14763976

intracellular iron ion homeostasis (biological process, GO:0006879)
- eccA3: involved in, IDA PMID:19684129
- irtA: involved in, IMP PMID:16385031
- irtB: involved in, IMP PMID:16385031

intracellular magnesium ion homeostasis (biological process, GO:0010961)
- PPE32: involved in, IGI with UniProtKB:L0T7Y7, UniProtKB:P9WI03 PMID:32139546
- PPE33 (Uncharacterized PPE family protein PPE33): involved in, IGI with UniProtKB:L0T7Y7, UniProtKB:P9WI05 PMID:32139546

intracellular signal transduction (biological process, GO:0035556)
- pknG: involved in, IDA PMID:15186418

intracellular zinc ion homeostasis (biological process, GO:0006882)
- eccA3: involved in, IDA PMID:19684129

iron acquisition from host (biological process, GO:0044847)
- mbtB: involved in, IEP PMID:11722747
- irtA: involved in, IMP PMID:16385031
- Rv3402c: involved in, IEP PMID:11722747
- irtB: involved in, IMP PMID:16385031
- mbtI: involved in, IEP PMID:11722747

iron ion transmembrane transport (biological process, GO:0034755)
- mntH (Divalent metal cation transporter MntH): involved in, IMP PMID:10477555

iron-sulfur cluster assembly (biological process, GO:0016226)
- iscS: involved in, IDA PMID:17609386

isocitrate metabolic process (biological process, GO:0006102)
- icl: involved in, IDA PMID:10572116
- icd-2: involved in, IDA PMID:16194279
- aceAa: involved in, IDA PMID:10572116
- icd-1: involved in, IDA PMID:16194279

isoleucyl-tRNA aminoacylation (biological process, GO:0006428)
- ileS: involved in, IMP PMID:8756461

isopentenyl diphosphate biosynthetic process, methylerythritol phosphate pathway (biological process, GO:0019288)
- dxs: involved in, IDA PMID:12499403; involved in, IMP PMID:20172995
- aldC: involved in, IMP PMID:20172995
- dxr: involved in, IDA PMID:15065882

lactose transport (biological process, GO:0015767)
- PPE51: involved in, IMP PMID:32138343

lipid biosynthetic process (biological process, GO:0008610)
- fadD29: involved in, IMP PMID:20553505
- fadD28: involved in, IMP PMID:10573420; involved in, TAS
- fadD32: involved in, IMP PMID:15042094
- fadD30: involved in, IMP PMID:15042094
- mmaA1: involved in, IMP PMID:20472794
- mmpL7: involved in, TAS
- papA5: involved in, IDA PMID:15749014; involved in, IMP PMID:15070765; involved in, TAS
- ppsE: involved in, IMP PMID:19197369
- fadD26: involved in, TAS; involved in, IMP PMID:11279114
- pks1: involved in, IMP PMID:12730158; involved in, IMP PMID:12138124
- pcaA: involved in, IMP PMID:10882107
- pks6 (Probable membrane bound polyketide synthase Pks6): involved in, IMP PMID:15715645
- drrB: involved in, IMP PMID:15715645
- pks11: involved in, IMP PMID:15715645
- cmaA1: involved in, IDA PMID:7592990
- fadD15: involved in, IDA PMID:15042094
- fadD19: involved in, IDA PMID:15042094
- fabH: involved in, IDA PMID:10840036
- fadD22: involved in, IMP PMID:20553505
- tesA: involved in, IMP PMID:15715645
- cmaA2: involved in, IMP PMID:20472794
- fadD17: involved in, IDA PMID:15042094
- pks10: involved in, IMP PMID:12730158

lipid catabolic process (biological process, GO:0016042)
- cut6: involved in, IDA PMID:19225166
- plcD: involved in, IMP PMID:12100560
- cut4: involved in, IDA PMID:19225166

lipid metabolic process (biological process, GO:0006629)
- sigF: involved in, IMP PMID:10992456

lipid transport (biological process, GO:0006869)
- mmpL7: involved in, IMP PMID:10573420; involved in, IMP PMID:11279114
- fbpC: involved in, IMP PMID:10200974
- drrA: involved in, IMP PMID:11279114

lipoate biosynthetic process (biological process, GO:0009107)
- lipB: involved in, IMP PMID:16735476

lipopolysaccharide biosynthetic process (biological process, GO:0009103)
- glfT2: involved in, IDA PMID:11304545
- Rv3032: involved in, IMP PMID:17640872

lipopolysaccharide transport (biological process, GO:0015920)
- mmpL3: involved in, IDA PMID:22344175

long-chain fatty acid biosynthetic process (biological process, GO:0042759)
- desA3: involved in, IDA PMID:19760663
- Rv0669c: involved in, IDA PMID:20139604
- Rv0637: involved in, IDA PMID:17804795
- fabD2: involved in, IDA PMID:16112872
- fadD17: involved in, IDA PMID:15042094

long-chain fatty acid metabolic process (biological process, GO:0001676)
- fadD15: involved in, IDA PMID:15042094

long-chain fatty-acyl-CoA metabolic process (biological process, GO:0035336)
- fabH: involved in, IDA PMID:15713483

lysyl-tRNA aminoacylation (biological process, GO:0006430)
- lysX (Lysylphosphatidylglycerol biosynthesis bifunctional protein LysX): involved in, IDA PMID:19649276

mRNA catabolic process (biological process, GO:0006402)
- mazF6: involved in, IMP PMID:17623030
- mazF3: involved in, IDA PMID:16611633
- mazF9: involved in, IDA PMID:16611633

magnesium ion transmembrane transport (biological process, GO:1903830)
- PPE32: involved in, IGI with UniProtKB:L0T7Y7, UniProtKB:P9WI03 PMID:32139546
- PPE33: involved in, IGI with UniProtKB:L0T7Y7, UniProtKB:P9WI05 PMID:32139546

maltose metabolic process (biological process, GO:0000023)
- treS: involved in, ISS

maltose transmembrane transport (biological process, GO:1904981)
- PPE51: involved in, IMP PMID:32138343

manganese ion transmembrane transport (biological process, GO:0071421)
- mntH: involved in, IMP PMID:10477555

mannose metabolic process (biological process, GO:0006013)
- Rv0648: involved in, IDA PMID:11162181

medium-chain fatty acid catabolic process (biological process, GO:0051793)
- cut7: involved in, IDA PMID:20103719

menaquinone biosynthetic process (biological process, GO:0009234)
- menB: involved in, IDA PMID:20850304; involved in, IDA PMID:12909628
- menJ: involved in, IMP PMID:26436137

methyl-branched fatty acid biosynthetic process (biological process, GO:1902321)
- msl3: involved in, IDA PMID:12207710

methyl-branched fatty acid metabolic process (biological process, GO:0097089)
- cyp124: involved in, IDA PMID:19933331

modification-dependent protein catabolic process (biological process, GO:0019941)
- prcB: involved in, IDA PMID:20203624
- pafA: involved in, IMP PMID:18832610
- prcA: involved in, IDA PMID:20203624
- mpa: involved in, IDA PMID:20203624; involved in, IMP PMID:19836337; involved in, IMP PMID:18832610
- pup: involved in, IDA PMID:20203624; involved in, IDA PMID:18832610
- dop: involved in, IDA PMID:20798673

modulation of process of another organism (biological process, GO:0035821)
- PPE51: involved in, IMP PMID:35467412

molybdopterin cofactor biosynthetic process (biological process, GO:0032324)
- moaR1: involved in, IEP PMID:20378651

monoacylglycerol catabolic process (biological process, GO:0052651)
- cut7: involved in, IDA PMID:20103719

monoatomic ion transport (biological process, GO:0006811)
- mctB: involved in, IDA PMID:18434314

monocarboxylic acid biosynthetic process (biological process, GO:0072330)
- Rv2949c: involved in, IMP PMID:16210318

mycofactocin biosynthetic process (biological process, GO:0140604)
- mftD (Pre-mycofactocin synthase): involved in, ISS

mycolate cell wall layer assembly (biological process, GO:0071769)
- accD4: involved in, IMP PMID:15632194
- aftA: involved in, IMP PMID:16595677
- fadD32: involved in, IMP PMID:15632194
- glfT2: involved in, IDA PMID:11304545
- fbpC: involved in, IDA PMID:9162010; involved in, IMP PMID:10200974
- cmaA2: involved in, IDA PMID:7592990

mycolic acid biosynthetic process (biological process, GO:0071768)
- inhA: involved in, IDA PMID:10708367
- accD2 (Probable biotin-dependent acyl-coenzyme A carboxylase beta2 subunit): involved in, IMP PMID:15308633
- umaA: NOT involved in, IMP PMID:18006503
- mmaA1: involved in, IDA PMID:9092547; involved in, IDA PMID:9694888; involved in, IDA PMID:20472794
- mmaA3: involved in, IDA PMID:9694888; involved in, IMP PMID:8917504
- accD3: involved in, IMP PMID:15308633
- pcaA: involved in, IDA PMID:10882107
- kasB: involved in, IMP PMID:17360388
- cmaA1: involved in, IDA PMID:7604045; involved in, IDA PMID:9694888
- mmaA2: involved in, IDA PMID:9694888; involved in, IDA PMID:20472794; involved in, IMP PMID:8917504
- mabA: involved in, IDA PMID:11932442
- mmaA4: involved in, IDA PMID:9694888; involved in, IMP PMID:8917504; involved in, IMP PMID:12473649
- cmaA2: involved in, IDA PMID:7592990; involved in, IDA PMID:9694888; involved in, IDA PMID:11092877
- mmpL3: involved in, ISS

mycothiol biosynthetic process (biological process, GO:0010125)
- mshA: involved in, IMP PMID:12754249; involved in, IMP PMID:18651841; involved in, TAS
- mshB: involved in, IDA PMID:11092856
- mshC: involved in, IDA PMID:14594852; involved in, TAS PMID:12033919
- mca: involved in, IDA PMID:10978158
- hisN: involved in, TAS
- mshD: involved in, IDA PMID:12375100; involved in, TAS

mycothiol metabolic process (biological process, GO:0010126)
- mca: involved in, IDA PMID:14556638
- mtr: involved in, TAS
- mshD: involved in, IMP PMID:16923891

mycothiol-dependent detoxification (biological process, GO:0010127)
- mscR: involved in, IDA PMID:12809551
- mca: involved in, IDA PMID:10978158; involved in, IDA PMID:14556638

negative regulation of DNA replication (biological process, GO:0008156)
- lysG: involved in, IDA PMID:19127296

negative regulation of DNA-templated transcription (biological process, GO:0045892)
- hspR: involved in, IDA PMID:12368446
- lexA: involved in, IDA PMID:12029045
- mce3R: involved in, IMP PMID:12368433; involved in, IMP PMID:18304349
- mazF3: involved in, IDA PMID:20705052
- hrcA: involved in, IDA PMID:12368446
- ricR: involved in, EXP PMID:21166899; involved in, IDA PMID:21166899
- ideR: involved in, IDA PMID:12065475
- relK: involved in, IDA PMID:19114484
- higA1: involved in, IDA PMID:20585061
- mce2R: involved in, IDA PMID:19027363
- phoP: involved in, IDA PMID:16573683
- csoR: involved in, IEP PMID:17143269
- mprA: involved in, IDA PMID:16513743
- zur: involved in, EXP PMID:17098899
- whiB1: involved in, IDA PMID:22464736
- relG: involved in, IDA PMID:19114484
- rsbW: involved in, IDA PMID:18722345
- crp: involved in, IDA PMID:15882420
- ethR: involved in, IDA PMID:14651620; involved in, IMP PMID:10869356

negative regulation of fatty acid biosynthetic process (biological process, GO:0045717)
- pknE: involved in, IDA PMID:20178986
- pknD: involved in, IDA PMID:20178986
- pknA: involved in, IDA PMID:20178986
- pknL: involved in, IDA PMID:20178986
- pknB: involved in, IDA PMID:20178986

negative regulation of gene expression (biological process, GO:0010629)
- rpfB: involved in, IDA PMID:15207486
- rpfE: involved in, IDA PMID:15207486
- rpfC: involved in, IDA PMID:15207486
- rpfD: involved in, IDA PMID:15207486
- rpfA: involved in, IDA PMID:15207486

negative regulation of glycolytic process (biological process, GO:0045820)
- garA: involved in, IDA PMID:19019160

negative regulation of growth (biological process, GO:0045926)
- vapC35 (Ribonuclease VapC35): involved in, IMP PMID:20011113
- vapC19: involved in, IMP PMID:20011113
- Rv0910: involved in, IMP PMID:20011113
- vapC43 (Ribonuclease VapC43): involved in, IMP PMID:20011113
- mazF6: involved in, IMP PMID:17623030
- vapC30 (Ribonuclease VapC30): involved in, IMP PMID:20011113
- hspX: involved in, IMP PMID:16428728
- mazF3: involved in, IDA PMID:16611633
- mazE6: involved in, IMP PMID:20011113
- vapC26 (Ribonuclease VapC26): involved in, IMP PMID:20011113
- vapC15 (Ribonuclease VapC15): involved in, IMP PMID:20011113
- vapC32 (Ribonuclease VapC32): involved in, IMP PMID:20011113
- mazE3: involved in, IMP PMID:20011113
- mazF7: involved in, IMP PMID:20011113
- vapC33: involved in, IMP PMID:20011113
- relE: involved in, IMP PMID:20011113
- vapC47 (Ribonuclease VapC47): involved in, IMP PMID:20011113
- higB1: involved in, IMP PMID:20011113
- vapC39 (Ribonuclease VapC39): involved in, IMP PMID:20011113
- vapC28 (Ribonuclease VapC28): involved in, IMP PMID:20011113
- vapC25 (Ribonuclease VapC25): involved in, IMP PMID:20011113
- Rv2653c (Toxin Rv2653c): involved in, IMP PMID:20011113
- vapC46: involved in, IMP PMID:20011113
- pknH: involved in, IMP PMID:16077122
- vapC31 (Ribonuclease VapC31): involved in, IMP PMID:20011113
- relG: involved in, IMP PMID:20011113
- Rv0299 (Toxin Rv0299): involved in, IMP PMID:20011113
- mazF9: involved in, IDA PMID:16611633; involved in, IMP PMID:20011113
- mazF5 (Probable endoribonuclease MazF5): involved in, IMP PMID:20011113
- vapC21 (Ribonuclease VapC21): involved in, IMP PMID:20011113
- vapB3 (Antitoxin VapB3): involved in, IMP PMID:20011113
- vapC41 (Ribonuclease VapC41): involved in, IMP PMID:20011113

negative regulation of growth rate (biological process, GO:0045967)
- pknB: involved in, IMP PMID:15985609

negative regulation of lipid biosynthetic process (biological process, GO:0051055)
- pknA: involved in, IDA PMID:19074144
- pknF: involved in, IDA PMID:19074144

negative regulation of phosphate metabolic process (biological process, GO:0045936)
- phoU1: involved in, ISS
- phoU2: involved in, ISS

negative regulation of phosphate transmembrane transport (biological process, GO:2000186)
- phoU1: involved in, ISS
- phoU2: involved in, ISS

negative regulation of phosphorelay signal transduction system (biological process, GO:0070298)
- Rv0600c: involved in, IDA PMID:19246748
- tcrA: involved in, IDA PMID:19246748
- Rv0601c: involved in, IDA PMID:19246748

negative regulation of protein polymerization (biological process, GO:0032272)
- clpX: involved in, IDA PMID:20625433

negative regulation of strand invasion (biological process, GO:0060543)
- uvrD1: involved in, IDA PMID:20455546
- uvrA: involved in, IDA PMID:20455546

negative regulation of translation (biological process, GO:0017148)
- vapC2: involved in, IMP PMID:20011113
- mazF3: involved in, IDA PMID:18485066
- mazF7: involved in, IDA PMID:18485066
- vapC47: involved in, IMP PMID:20011113
- vapC22 (Ribonuclease VapC22): involved in, IMP PMID:20011113
- vapC11: involved in, IMP PMID:20011113

nicotinamide metabolic process (biological process, GO:0006769)
- pncA: involved in, IDA PMID:18201201

nitrate assimilation (biological process, GO:0042128)
- glnR: involved in, IMP PMID:19332834
- narG: involved in, IMP PMID:10712684; involved in, IMP PMID:19332834
- nirB (assimilatory sulfite reductase (ferredoxin)): involved in, IMP PMID:19332834

nitrate catabolic process (biological process, GO:0043602)
- narG: involved in, IMP PMID:14645286

nitrate metabolic process (biological process, GO:0042126)
- narG: involved in, IGI with UniProtKB:O06560 PMID:21048946
- narH: involved in, IGI with UniProtKB:P9WJQ3 PMID:21048946

nitric oxide catabolic process (biological process, GO:0046210)
- glbN: involved in, IMP PMID:12207698

nitrogen utilization (biological process, GO:0019740)
- glnA1: involved in, IDA PMID:7937767

nucleoside diphosphate metabolic process (biological process, GO:0009132)
- adk: involved in, IDA PMID:12793861

nucleoside monophosphate metabolic process (biological process, GO:0009123)
- adk: involved in, IDA PMID:12793861

nucleoside triphosphate metabolic process (biological process, GO:0009141)
- adk: involved in, IDA PMID:12793861

nucleotide-excision repair (biological process, GO:0006289)
- fpg2: involved in, IMP PMID:18457574
- nei1: involved in, IMP PMID:18457574

obsolete aromatic amino acid biosynthetic process, prephenate pathway (biological process, GO:0009095)
- Rv0948c: involved in, IDA PMID:18727669

oligosaccharide catabolic process (biological process, GO:0009313)
- Rv0648: involved in, IDA PMID:11162181

one-carbon metabolic process (biological process, GO:0006730)
- folA: involved in, IDA PMID:15019741

oxaloacetate metabolic process (biological process, GO:0006107)
- citE: involved in, IPI PMID:17064730

oxygen transport (biological process, GO:0015671)
- glbO: involved in, IDA PMID:11796724

pantothenate biosynthetic process (biological process, GO:0015940)
- panC: involved in, IDA PMID:11669627
- panD: involved in, IDA PMID:12182836
- panB: involved in, IDA PMID:12515554

pentose-phosphate shunt, non-oxidative branch (biological process, GO:0009052)
- rpiB: involved in, IDA PMID:14687575

peptidoglycan biosynthetic process (biological process, GO:0009252)
- alr: involved in, IDA PMID:11267762
- murI: involved in, IDA PMID:16262797
- ddl: involved in, IDA PMID:20956591
- murC: involved in, IDA PMID:11073931
- pbpA: involved in, IMP PMID:29530985
- murE: involved in, IDA PMID:19945374
- pknB: involved in, IDA PMID:19121323

peptidoglycan-based cell wall biogenesis (biological process, GO:0009273)
- wag31: involved in, IMP PMID:18310019

peptidoglycan-based cell wall organization (biological process, GO:0031504)
- pbpA: involved in, IMP PMID:29530985

peptidoglycan-protein cross-linking (biological process, GO:0018104)
- ldtA: involved in, IDA PMID:18408028

peptidyl-threonine autophosphorylation (biological process, GO:1990443)
- pknA: involved in, IMP PMID:25713147

phenolic phthiocerol biosynthetic process (biological process, GO:0097041)
- ppsD: involved in, ISS
- ppsC: involved in, ISS
- ppsB: involved in, ISS
- fadD22: involved in, IDA PMID:20553505
- ppsA: involved in, ISS
